Gene list: BL4494 (SMARCA5)
Species: Homo sapiens
Database: Harmonizome dataset NURSA Protein Complexes
Set type: protein complex
Association: protein-protein complex associations by identification of protein in complex recovered using IP-MS
Measurement: protein complex by immuno-precipitation followed by mass spectrometry

Genes (135):
- EXOSC10 (exosome component 10)
- RFC5 (replication factor C subunit 5)
- EXOSC5 (exosome component 5)
- RPL14 (ribosomal protein L14)
- SSRP1 (structure specific recognition protein 1)
- NAT10 (N-acetyltransferase 10)
- RCN1 (reticulocalbin 1)
- HSP90AB1 (heat shock protein 90 alpha family class B member 1)
- DKC1 (dyskerin pseudouridine synthase 1)
- KPNA1 (karyopherin subunit alpha 1)
- DSP (desmoplakin)
- SUMO2 (small ubiquitin like modifier 2)
- SHMT1 (serine hydroxymethyltransferase 1)
- EEF1A1 (eukaryotic translation elongation factor 1 alpha 1)
- ZNF185 (zinc finger protein 185 with LIM domain)
- MYH9 (myosin heavy chain 9)
- RPL15 (ribosomal protein L15)
- NOP2 (NOP2 nucleolar protein)
- PCBP1 (poly(rC) binding protein 1)
- SYNCRIP (synaptotagmin binding cytoplasmic RNA interacting protein)
- PRRC2C (proline rich coiled-coil 2C)
- RPLP0 (ribosomal protein lateral stalk subunit P0)
- DDX18 (DEAD-box helicase 18)
- TUBA1C (tubulin alpha 1c)
- HEATR3 (HEAT repeat containing 3)
- HP1BP3 (heterochromatin protein 1 binding protein 3)
- ZFP91 (ZFP91 zinc finger protein, atypical E3 ubiquitin ligase)
- RPA2 (replication protein A2)
- ACTB (actin beta)
- RSF1 (remodeling and spacing factor 1)
- RPL13 (ribosomal protein L13)
- SCAF11 (SR-related CTD associated factor 11)
- RAD23B (RAD23 nucleotide excision repair protein B)
- TRIM21 (tripartite motif containing 21)
- TCOF1 (treacle ribosome biogenesis factor 1)
- TMPO (thymopoietin)
- SHROOM3 (shroom family member 3)
- EIF4A1 (eukaryotic translation initiation factor 4A1)
- MAGEA3 (MAGE family member A3)
- HSPA1L (heat shock protein family A (Hsp70) member 1 like)
- POLDIP3 (DNA polymerase delta interacting protein 3)
- RUVBL1 (RuvB like AAA ATPase 1)
- RBBP4 (RB binding protein 4, chromatin remodeling factor)
- ILF2 (interleukin enhancer binding factor 2)
- RPL3 (ribosomal protein L3)
- EXOSC4 (exosome component 4)
- XRCC5 (X-ray repair cross complementing 5)
- RFC3 (replication factor C subunit 3)
- BAZ1B (bromodomain adjacent to zinc finger domain 1B)
- UBQLN1 (ubiquilin 1)
- RFC4 (replication factor C subunit 4)
- NOP56 (NOP56 ribonucleoprotein)
- RPL19 (ribosomal protein L19)
- CCAR2 (cell cycle and apoptosis regulator 2)
- KPNA2 (karyopherin subunit alpha 2)
- HSPB1 (heat shock protein family B (small) member 1)
- EXOSC9 (exosome component 9)
- DDX39A (DExD-box helicase 39A)
- H1-2 (H1.2 linker histone, cluster member)
- LMNA (lamin A/C)
- RPS3 (ribosomal protein S3)
- TOP2A (DNA topoisomerase II alpha)
- DDX27 (DEAD-box helicase 27)
- HNRNPU (heterogeneous nuclear ribonucleoprotein U)
- HSPA8 (heat shock protein family A (Hsp70) member 8)
- BPTF (bromodomain PHD finger transcription factor)
- SMARCC1 (SWI/SNF related BAF chromatin remodeling complex subunit C1)
- PBRM1 (polybromo 1)
- RPS2 (ribosomal protein S2)
- EXOSC3 (exosome component 3)
- PRPF19 (pre-mRNA processing factor 19)
- MDC1 (mediator of DNA damage checkpoint 1)
- XRCC6 (X-ray repair cross complementing 6)
- RPL4 (ribosomal protein L4)
- SSB (small RNA binding exonuclease protection factor La)
- DDX21 (DExD-box helicase 21)
- TOP1 (DNA topoisomerase I)
- PDZD2 (PDZ domain containing 2)
- DCD (dermcidin)
- GTPBP4 (GTP binding protein 4)
- BACC1 (BPTF associated chromatin complex component 1)
- FADS1 (fatty acid desaturase 1)
- RPS4X (ribosomal protein S4 X-linked)
- RPL7A (ribosomal protein L7a)
- ZFC3H1 (zinc finger C3H1-type containing)
- RPS3A (ribosomal protein S3A)
- PCNA (proliferating cell nuclear antigen)
- EXOSC6 (exosome component 6)
- BAZ2A (bromodomain adjacent to zinc finger domain 2A)
- DDX5 (DEAD-box helicase 5)
- HNRNPM (heterogeneous nuclear ribonucleoprotein M)
- GTF3C1 (general transcription factor IIIC subunit 1)
- RPL8 (ribosomal protein L8)
- NOLC1 (nucleolar and coiled-body phosphoprotein 1)
- TUBB (tubulin beta class I)
- GAPDH (glyceraldehyde-3-phosphate dehydrogenase)
- HSPA1A (heat shock protein family A (Hsp70) member 1A)
- SLTM (SAFB like transcription modulator)
- TUBB4B (tubulin beta 4B class IVb)
- EBNA1BP2 (EBNA1 binding protein 2)
- GTF2I (general transcription factor IIi)
- ANKRD1 (ankyrin repeat domain 1)
- SRRM2 (serine/arginine repetitive matrix 2)
- HMGXB4 (HMG-box containing 4)
- RPL7 (ribosomal protein L7)
- NUCLEOLIN (nucleolin multifunctional protein)
- NUMA1 (nuclear mitotic apparatus protein 1)
- BAZ1A (bromodomain adjacent to zinc finger domain 1A)
- HSPA5 (heat shock protein family A (Hsp70) member 5)
- RPL13A (ribosomal protein L13a)
- H1-10 (H1.10 linker histone)
- RPA1 (replication protein A1)
- FHL3 (four and a half LIM domains 3)
- RFC2 (replication factor C subunit 2)
- POLR1E (RNA polymerase I subunit E)
- LRP1 (LDL receptor related protein 1)
- RBM39 (RNA binding motif protein 39)
- RFC1 (replication factor C subunit 1)
- GNL3 (G protein nucleolar 3)
- MTREX (Mtr4 exosome RNA helicase)
- CDC5L (cell division cycle 5 like)
- NPM1 (nucleophosmin 1)
- PARP1 (poly(ADP-ribose) polymerase 1)
- MKI67 (marker of proliferation Ki-67)
- RPS8 (ribosomal protein S8)
- PTBP1 (polypyrimidine tract binding protein 1)
- TOP2B (DNA topoisomerase II beta)
- RUVBL2 (RuvB like AAA ATPase 2)
- TRIP13 (thyroid hormone receptor interactor 13)
- CBR1 (carbonyl reductase 1)
- EXOSC2 (exosome component 2)
- PRKDC (protein kinase, DNA-activated, catalytic subunit)
- RPL10A (ribosomal protein L10a)
- SMARCA5 (SNF2 related chromatin remodeling ATPase 5)
- ACTL6A (actin like 6A)
